17q12 microdeletion syndrome
Homo sapiens, Orphanet rare diseases and associated genes

17q12 microdeletion syndrome is a rare chromosomal anomaly syndrome resulting from the partial deletion of the long arm of chromosome 17 characterized by renal cystic disease, maturity onset diabetes of the young type 5, and neurodevelopmental disorders, such as cognitive impairment, developmental delay (particularly of speech), autistic traits and autism spectrum disorder. Müllerian aplasia in females, macrocephaly, mild facial dysmorphism (high forehead, deep set eyes and chubby cheeks) and transient hypercalcaemia have also been reported.

Identifier: ORPHA:261265
Parent terms: is a Partial deletion of the long arm of chromosome 17 syndrome

Associated genes (2):
- HNF1B (HNF1 homeobox B): role in the phenotype, (not yet assessed)
- LHX1 (LIM homeobox 1): role in the phenotype, PMID:22740494
